Organism: Homo sapiens
Source: ChEA3 tissue library, urinary
Content: genes co-expressed with the factor in samples of this tissue

Co-expressed genes (300):
MPIG6B, GRM6, PRAM1, PSPN, HINFP, ADGRD2, RILPL1, CHST12, P2RX5-TAX1BP3, ASB18, AP006285.1, AP006285.2, MORN3, C3orf62, TSLIG3C, CA5A, GFI1B, AMD1P4, DRC8, ZBTB8B, C1orf167, GTF2IRD2, RP11-1016B18.1, ZBTB8A, CA6,
TLCD2, GMEB1, CCL16, ZNF70, OPRD1, HEMK1, STKLD1, C5AR2, BCAS4, TAF8, RP11-270M14.1, WDR31, ZNF674, ST3GAL2, RP11-44F14.1, TRIM73, FAM227A, LETM2, PRR27, CFAP97D1, BEND2, RP5-859M6.1, RP3-499B10.3, SLC5A5, FCAR,
DZANK1, CD22, KCNJ14, CCDC38, RP11-483G21.3, WDR97, METTL21A, SPATA31C1, ZNF382, PTGES3L, SPN, CRX, TRAPPC2, HAMP, ABCB9, ZBTB25, IL12RB1, ZNF445, DAND5, ZNF766, RP11-286N22.8, UQCRHL, AC111200.2, AC092933.4, ZNF713,
SPATA21, AP1M1, TRMT10B, SCAND2P, MYCBPAP, FAM221A, DAPK2, ZDHHC24, MPLKIP, SLC19A4P, CSF2RA, GABPB2, FLJ42102, RPS6KA5, CTD-2521M24.4, STMND1, EIF3EP2, MTND2P12, PLA2G2C, ORAI2, RP11-820K3.3, PMCHL1, DNAJC5B, DNAAF1, IARS2P1,
TCEANC, CTRC, RAD51D, AACS, PANO1, RP11-229P13.2, IL40, TBC1D27P, RPL21P135, SLC35E3, IZUMO1, USHBP1, CEACAM8, TRIM72, ART3, FEM1A, UNGP1, ZNF556, RPS6P20, LY6G5C, ZNF793, RP4-701O16.5, CCDC27, NUP210L, MTND4P30,
GTF2IP11, ISLR2, NLRP12, IZUMO2, RP11-77H9.1, GPR12, TMEM192, BRDT, LRRD1, AP4S1, NSRP1, AL360294.1, PCSK7, SPRED3, SAG, ZNF90P3, RP13-130D24.1, OPA3, RP1-296G17.3, AGO3, DHODH, AC016712.1, RP11-1348G14.1, MRPS17P1, COX6B2,
PNLIPRP1, A1BG, CIBAR1P2, MTND1P10, INPP5B, RBM22P2, HOATZ, ZNF829, ZNF835, HMGB1P8, AKR1D1, PRR23C, RP11-586D19.1, AC105339.1, METTL2B, SH2D3A, LAT2, LY6G5B, RPP14, SYT5, FBXL18, YWHAQP5, ZNF557, FBXO48, FAM131A,
VENTXP4, RP11-570L14.1, ZNF716, AC009967.3, DRAXIN, NRDE2, ZNF891, FRRS1L, STRC, ZNF383, RP5-961K14.2, ZIM3, MTO1, RP11-266I3.1, PAAF1, C2orf81, NKAP, PDILT, DUSP28, TCEANC2, TLCD3B, SPRYD4, GEMIN6, PCBD2, AC010287.1,
CYB561A3, IDO2, TERB1, ABHD1, TMEM239, ZNF843, LRRC36, CCDC158, FAM177A1, SLC36A3, TSPAN10, ARL5C, PSMD10P2, GATD1, ING5, RP11-644F5.10, MOGAT3, IBA57, FLT3LG, FCRL2, CABP4, RNFT2, NPAP1P3, TSLIG1, CBFA2T2,
RP11-809N15.3, YIPF4, PSMD9, TNFRSF9, ZNF483, IRGQ, SLC13A5, TBXA2R, MDS2, TRPC5, ORC6, SPIB, KCNA7, KIR3DX1, MRNIP, TRUB2, ARHGAP42P5, NOL9, RP11-294O2.1, MS4A10, NIM1K, RSPH10B2, GPN2, POLN, SWSAP1,
GRK7, RP11-333E13.4, RP11-310N16.1, DMC1, CTD-3006G17.2, PRXL2C, EFCAB11, NLRC3, CDHR4, OR7D2, TMEM266, NEK5, TM2D1, SVOP, FAAP24, PLA2G2D, GOSR1, CERS5, SSTR2, MDM4, FBXL20, ATP1B4, DNAAF6, PLCXD1, BNIP3P28,
TMEM68, GPR82, HSCB, RP11-34P1.1, RP11-648O15.1, PSMG4, CACNG8, ARL11, LRIG2, CASP16P, TCF23, TYW5, FUT2BP, LINC02210, HMGB1P39, LYRM4, SIGLEC10, KLHL33, ARHGAP42P4, ZNF554, SPIRE2, NOTO, OR51E2, IGHVII-20-3, GCNA

Transcription factor: MSANTD1 (Myb/SANT DNA binding domain containing 1)
